# Golgi trans cisterna membrane

Organism: Canis lupus familiaris
Source: Gene Ontology annotations
Aspect: cellular component
Evidence codes: IEA electronic annotation

The lipid bilayer surrounding any of the thin, flattened compartments that form the trans portion of the Golgi complex.

Genes annotated directly (1):
- ST3GAL1 (ST3 beta-galactoside alpha-2,3-sialyltransferase 1): located in, IEA

Identifier: GO:1990676
Synonyms: trans-Golgi cisterna membrane
Parent terms: is a Golgi cisterna membrane; part of Golgi trans cisterna
